actin filament binding
Canis lupus familiaris, Gene Ontology annotations

Binding to an actin filament, also known as F-actin, a helical filamentous polymer of globular G-actin subunits.

Identifier: GO:0051015
Synonyms: F-actin binding
Parent terms: is a actin binding; is a protein-containing complex binding
Aspect: molecular function
Evidence codes: IBA biological aspect of ancestor; IEA electronic annotation; ISS sequence or structural similarity

Genes annotated directly (4):
- ARPC5 (actin related protein 2/3 complex subunit 5): contributes to, IEA
- MYH14 (myosin heavy chain 14): contributes to, IEA | enables, IEA; IBA
- MYH9 (myosin heavy chain 9): enables, IEA; IBA; ISS
- ARPC4 (actin related protein 2/3 complex subunit 4): contributes to, IEA | enables, IEA

Genes annotated directly: enables, IEA (82):
- A0A8I3PVI5
- A0A8I3S585
- ABL1 (ABL proto-oncogene 1, non-receptor tyrosine kinase)
- ADD1 (adducin 1)
- ADD3 (adducin 3)
- AIF1L (allograft inflammatory factor 1 like)
- AMOTL2 (angiomotin like 2)
- ANTXR1 (ANTXR cell adhesion molecule 1)
- ARPC1A (actin related protein 2/3 complex subunit 1A)
- ARPC1B (actin related protein 2/3 complex subunit 1B)
- ARPC2 (actin related protein 2/3 complex subunit 2)
- CACNB2 (calcium voltage-gated channel auxiliary subunit beta 2)
- CAMSAP3 (calmodulin regulated spectrin associated protein family member 3)
- CAPG (capping actin protein, gelsolin like)
- CAPZB (capping actin protein of muscle Z-line subunit beta)
- CD2AP (CD2 associated protein)
- CDK5R1 (cyclin dependent kinase 5 regulatory subunit 1)
- CNN1 (calponin 1)
- CORO1B (coronin 1B)
- CORO6 (coronin 6)
- CTNNA1 (catenin alpha 1)
- CTNNA2 (catenin alpha 2)
- CTNNAL1 (catenin alpha like 1)
- DBNL (drebrin like)
- EGFR (epidermal growth factor receptor)
- ESPN (espin)
- EZR (ezrin)
- FERMT1 (FERM domain containing kindlin 1)
- FERMT2 (FERM domain containing kindlin 2)
- FLNA (filamin A)
- FLNB (filamin B)
- FLNC (filamin C)
- FMN1 (formin 1)
- FMN2 (formin 2)
- FRG1 (FSHD region gene 1)
- GJB6 (gap junction protein beta 6)
- GSN (gelsolin)
- IQGAP1 (IQ motif containing GTPase activating protein 1)
- IQGAP2 (IQ motif containing GTPase activating protein 2)
- KBTBD13 (kelch repeat and BTB domain containing 13)
- LCP1 (lymphocyte cytosolic protein 1)
- LUZP1 (leucine zipper protein 1)
- MAP1S (microtubule associated protein 1S)
- MISP (mitotic spindle positioning)
- MPRIP (myosin phosphatase Rho interacting protein)
- MYH10 (myosin heavy chain 10)
- MYO10 (myosin X)
- MYO18A (myosin XVIIIA)
- MYO19 (myosin XIX)
- MYO1A (myosin IA)
- MYO1B (myosin IB)
- MYO1C (myosin IC)
- MYO1D (myosin ID)
- MYO1E (myosin IE)
- MYO1F (myosin IF)
- MYO1G (myosin IG)
- MYO1H (myosin IH)
- MYO5A (myosin VA)
- MYO5B (myosin VB)
- MYO5C (myosin VC)
- MYO6 (myosin VI)
- MYO7A (myosin VIIA)
- NEBL (nebulette)
- NEXN (nexilin F-actin binding protein)
- PANX1 (pannexin 1)
- PHPT1 (phosphohistidine phosphatase 1)
- PKNOX2 (PBX/knotted 1 homeobox 2)
- PLEC (plectin)
- PLS3 (plastin 3)
- PPP1R9A (protein phosphatase 1 regulatory subunit 9A)
- PSTPIP1 (proline-serine-threonine phosphatase interacting protein 1)
- PSTPIP2 (proline-serine-threonine phosphatase interacting protein 2)
- RCSD1 (RCSD domain containing 1)
- SHROOM4 (shroom family member 4)
- TAGLN2 (transgelin 2)
- TLN1 (talin 1)
- TLN2 (talin 2)
- TNNC1 (troponin C1, slow skeletal and cardiac type)
- TTN (titin)
- TWF1 (twinfilin actin binding protein 1)
- VCL (vinculin)
- VILL (villin like)

Genes annotated directly: enables, IBA (15):
- A0A8I3RZD0
- TPM2 (tropomyosin 2)
- LOC102154266 (cofilin-1-like)
- LIMD2 (LIM domain containing 2)
- SPTA1 (spectrin alpha, erythrocytic 1)
- A0A8I3NNI1
- EHBP1 (EH domain binding protein 1)
- A0A8I3PC87
- MICALL2 (MICAL like 2)
- DSTN (destrin, actin depolymerizing factor)
- LOC102153978 (cofilin-1-like)
- A0A8I3NVG1
- CFL2 (cofilin 2)
- MICALL1 (MICAL like 1)
- A0A8I3PSU8

Genes annotated directly: enables, IEA; IBA (26):
AVIL, CTNNA3, ERMN, FLII, FSCN1, FSCN2, FSCN3, LOC102154778, MYH1, MYH11, MYH13, MYH16, MYH2, MYH3, MYH4, MYH7, MYH7B, MYH8, NEB, NRAP, PLS1, SCIN, SHROOM1, SHROOM3, SVIL,
VIL1

Genes annotated directly: enables, IBA; IEA (63):
A0A8I3PUS9, A0A8I3Q402, A0A8I3S5N9, ABITRAM, ABLIM1, ABLIM2, ABLIM3, ACTN2, ACTN3, ADD2, AIF1, CAPZA2, CAPZA3, CLMN, CNN2, CNN3, CORO1A, CORO1C, CORO2A, CORO2B, COTL1, CTTN, DMTN, ESPNL, FHOD1,
FHOD3, FMNL1, FMNL2, FMNL3, GAS2, GAS2L1, GAS2L2, GAS2L3, HCLS1, HIP1, HIP1R, IQGAP3, ITPRID2, KPTN, LASP1, LIMA1, LOC119875993, LOC119879078, LOC612266, MARCKS, MYH15, MYO18B, MYO9A, MYO9B, POF1B,
PPP1R9B, SAMD14, SPTB, SPTBN5, SYNE3, TAGLN3, TMEM201, TRIOBP, TULP1, TWF2, WDR1, XIRP1, XIRP2

Genes annotated directly: contributes to, IBA (5):
- A0A8I3PAF9
- A0A8I3N5B8
- A0A8I3NDN5
- ARPC3 (actin related protein 2/3 complex subunit 3)
- A0A8I3PW96
